Organism: Homo sapiens
Source: ChEA3 tissue library, lymphatic
Content: genes co-expressed with the factor in samples of this tissue

Co-expressed genes (300):
GGA2 RP11-564A8.4 LPAR5 TRIM56 PRR12 WDFY4 LRCH3 EP400 JADE2 FCHSD2 SHISAL2A RAPGEF1 CTB-133G6.1 PAX5 AKAP13 TLE3 SMG1 ZNF594 CD37 BTBD6P1 PRAG1 LRRC37A4P CTD-2245F17.3 ZC3H12D TNFRSF13C
MS4A1 HLA-DQA1 ITSN2 DGKD MARF1 CIITA SRRM2 SCAND2P SP140 IL9RP3 PARP15 ITPR1 TRIM38 ARID1B WASH5P LARGE2 ADAM28 TLR6 MED28 KDM2B FAM53B DEPDC5 MICAL3 SIDT1 TMEM131
TTN AP000769.1 BLK NPIPB4 RHBDF2 HLA-DOA RAB11FIP4 TNK2 MAPKAPK5 FMNL3 BTLA CNTRL SEL1L3 TLR7 CD74 COL19A1 CTC-281F24.3 PLEKHG7 USP6NL CLUHP3 HNRNPA1P49 SETD1B C15orf40 PPM1K CYTH1
TRANK1 HLA-DQB1 ST6GAL1 CD180 CARNS1 LENG8 ATP2A3 BANK1 AMPD3 ESR2 SMG1P1 NIN AP000347.2 CDK12 OGA BTN2A2 SCIMP NCKAP1L ZNF780B ZNF860 FCMR LRRC37A2 PTPN2P1 MAP3K14 POU2AF1
MARCHF1 MYCBP2 LRRC18 L3MBTL1 RP11-815I9.3 ZNF740 CEP250 LIMD1 NLRC5 LINGO3 GOLGA2P5 TEP1 KMT2D ZNF439 GRK3 RBM12B TBC1D27P ANKMY1 ZNF417 SIDT2 DOCK8 TRIM41 SBF1 PIK3C2B UNKL
ZNF814 CDK13 SLC9A7 ZNF506 AC011816.1 TMEM268 FCRL1 LPIN1 BOD1L1 PRKD2 ZBTB40 DNHD1 ZNF587P1 NPAP1P6 RPL41P2 POU2F2 FAM78A RELT RP11-10O17.1 INPP5D GRAPL STX7 ZNF737 SIPA1L3 FGD2
KDM4B CLCN6 SLC12A3 TMEM154 CD22 ZNF107 TUT4 AKNA RBM33 RP11-330H6.5 DNASE1 PDLIM1P1 SMG1P7 LILRB1 FSCN2 ICOSLG PIGL RFX5 BCAS4 PRRC2B IFNLR1 FMNL1 FNBP4 PARVG SLC2A11
UGT8 UBAP1L RHD BRD4 ANKRD11 STAT6 PCF11 ZNF525 RP11-192H23.4 RBM5 ATM KCNH8 NPAP1P4 LRIG2 DBNL TRIM22 TEX9 DDX17 LAX1 STK4 RUNDC1 SYNE3 RESF1 MLLT6 HCG4P11
SDK2 SMCR8 RP4-816N1.8 ZNF418 NSUN5P1 ARID1A MPV17L ZNF623 ZNF397 TNRC6B FAM168A GPN2 ZNF101 PRCD RP11-345P4.6 NBPF9 ALOX12 ZBTB25 CCDC88C FP325331.1 C12orf76 WIPF1 HVCN1 PRKCB HLA-DMB
TAF1 PSD4 SHISA8 FTOP1 STRBP PLXNA3 CIR1P2 NBPF12 PLD4 GANC MS4A14 TLR10 ZNF708 PDE7A AC087163.2 ZSCAN29 PLEKHA2 KANSL1 SLC38A9 CPNE5 PCSK7 SNX29 WNT2B TRIM52 CHD2
ARHGAP45 RP11-564A8.8 BLOC1S6 SPDYE3 ZNF395 PTBP1P GVINP1 MYO9B CYB5R5 ATOSA ANKHD1 SECISBP2 RP11-553L6.3 DDX6 ZFC3H1 ACSF3 STKLD1 ZC3H6 DMAC2L NKTR STK17A ZNF791 OR52P1 CTA-150C2.20 NBPF11
ZNF875 BCL2 TRRAP RPL9P33 AHCYP5 CBFA2T3 CATSPER2 SPG11 DENND4A METTL16 RNF44 ATXN2L CLEC2D TAB3 BICD1 INO80 AC002400.1 LRRC37A17P ANKRD13A SIGLEC6 CARMIL2 ARL10 SPDYE10 NUP210 ZRSR2P1

Transcription factor: IKZF3 (IKAROS family zinc finger 3)
